Organism: Escherichia coli K-12 MG1655
Source: iModulonDB, dataset modulome
Method: independent component analysis of an RNA expression compendium
Expression variance explained: 1.26%

Member genes:
- carA (b0032): carbamoyl phosphate synthetase subunit alpha [Nucleotide transport and metabolism]
- carB (b0033): carbamoyl phosphate synthetase subunit beta [Nucleotide transport and metabolism]
- xynR (b0272): CP4-6 prophage; DNA-binding transcriptional repressor XynR [Transcription]
- argF (b0273): CP4-6 prophage; ornithine carbamoyltransferase ArgF [Amino acid transport and metabolism]
- dtpD (b0709): dipeptide:H(+) symporter DtpD [Intracellular trafficking, secretion, and vesicular transport]
- dps (b0812): stationary phase nucleoid protein that sequesters iron and protects DNA from damage [Inorganic ion transport and metabolism]
- potF (b0854): putrescine ABC transporter periplasmic binding protein [Inorganic ion transport and metabolism]
- potG (b0855): putrescine ABC transporter ATP binding subunit [Inorganic ion transport and metabolism]
- potH (b0856): putrescine ABC transporter membrane subunit PotH [Inorganic ion transport and metabolism]
- artJ (b0860): L-arginine ABC transporter periplasmic binding protein [Amino acid transport and metabolism]
- artM (b0861): L-arginine ABC transporter membrane subunit ArtM [Inorganic ion transport and metabolism]
- artQ (b0862): L-arginine ABC transporter membrane subunit ArtQ [Inorganic ion transport and metabolism]
- artI (b0863): putative ABC transporter periplasmic binding protein ArtI [Amino acid transport and metabolism]
- artP (b0864): L-arginine ABC transporter ATP binding subunit [Inorganic ion transport and metabolism]
- hisP (b2306): lysine/arginine/ornithine ABC transporter/histidine ABC transporter, ATP binding subunit [Inorganic ion transport and metabolism]
- hisM (b2307): lysine/arginine/ornithine ABC transporter/histidine ABC transporter, membrane subunit HisM [Amino acid transport and metabolism]
- hisQ (b2308): lysine/arginine/ornithine ABC transporter/histidine ABC transporter, membrane subunit HisQ [Inorganic ion transport and metabolism]
- hisJ (b2309): histidine ABC transporter periplasmic binding protein [Amino acid transport and metabolism]
- argA (b2818): N-acetylglutamate synthase [Amino acid transport and metabolism]
- argG (b3172): argininosuccinate synthetase [Nucleotide transport and metabolism]
- argD (b3359): N-acetylornithine aminotransferase/N-succinyldiaminopimelate aminotransferase [Amino acid transport and metabolism]
- argE (b3957): acetylornithine deacetylase [Amino acid transport and metabolism]
- argC (b3958): N-acetylglutamylphosphate reductase [Amino acid transport and metabolism]
- argB (b3959): acetylglutamate kinase [Nucleotide transport and metabolism]
- argH (b3960): argininosuccinate lyase [Amino acid transport and metabolism]
- argI (b4254): ornithine carbamoyltransferase ArgI [Amino acid transport and metabolism]

iModulon: Arginine iModulon
Regulator: ArgR
Function: Arginine transport and biosynthesis
Category: Amino Acid Metabolism
Overlap with the known regulon: precision 77%, recall 54%
